# hyperprolactinemia

Organism: Caenorhabditis elegans
Source: Alliance of Genome Resources disease annotations
Evidence codes: IEA electronic annotation

An acquired metabolic disease that has material basis in the presence of abnormally-high levels of prolactin in the blood.

Associated genes (9):
- mrp-2 (ABC-type glutathione-S-conjugate transporter): marker via orthology, IEA based on Abcc3 (Rno)
- mrp-1 (ABC-type glutathione-S-conjugate transporter): marker via orthology, IEA based on Abcc3 (Rno)
- srdf-2.1 (3-oxo-5alpha-steroid 4-dehydrogenase (NADP(+))): marker via orthology, IEA based on Srd5a1 (Rno), Srd5a2 (Rno)
- dop-2 (Dopamine receptor 2): marker via orthology, IEA based on Drd2 (Rno)
- srdf-2.2 (3-oxo-5alpha-steroid 4-dehydrogenase (NADP(+))): marker via orthology, IEA based on Srd5a1 (Rno), Srd5a2 (Rno)
- cat-2 (Biopterin-dependent aromatic amino acid hydroxylase family profile domain-containing protein;Tyrosine 3-monooxygenase): marker via orthology, IEA based on Th (Rno)
- dat-1 (Sodium-dependent dopamine transporter): marker via orthology, IEA based on Slc6a3 (Rno)
- ZK1251.3 (3-oxo-5alpha-steroid 4-dehydrogenase (NADP(+))): marker via orthology, IEA based on Srd5a2 (Rno)
- C32D5.12 (3-beta hydroxysteroid dehydrogenase/isomerase domain-containing protein): marker via orthology, IEA based on Hsd3b1 (Rno), Hsd3b2 (Rno)

Identifier: DOID:12700
Synonyms: HPRL; Hyperprolactinaemia; hyperprolactinemias; Inappropriate Prolactin Secretion; Inappropriate Prolactin Secretion Syndrome; pregnancy-related A-G syndrome
Parent terms: is a acquired metabolic disease; is a hyperpituitarism
